Raf messenger RNA (Raf mRNA)
Therapeutic Target Database, clinical trial target

Gene: RAF1
Synonyms: cRaf (mRNA); Raf-1 (mRNA); RAF proto-oncogene serine/threonine-protein kinase (mRNA); RAF (mRNA)
Class: mRNA target
EC number: EC 2.7.11.1
Function: RAF1 activation initiates a mitogen-activated protein kinase (MAPK) cascade that comprises a sequential phosphorylation of the dual-specific MAPK kinases (MAP2K1/MEK1 and MAP2K2/MEK2) and the extracellular signal-regulated kinases (MAPK3/ERK1 and MAPK1/ERK2). The phosphorylated form of RAF1 (on residues Ser-338 and Ser-339, by PAK1) phosphorylates BAD/Bcl2-antagonist of cell death at 'Ser-75'. Phosphorylates adenylyl cyclases: ADCY2, ADCY5 and ADCY6, resulting in their activation. Phosphorylates PPP1R12A resulting in inhibition of the phosphatase activity. Phosphorylates TNNT2/cardiac muscle troponin T. Can promote NF-kB activation and inhibit signal transducers involved in motility (ROCK2), apoptosis (MAP3K5/ASK1 and STK3/MST2), proliferation and angiogenesis (RB1). Can protect cells from apoptosis also by translocating to the mitochondria where it binds BCL2 and displaces BAD/Bcl2-antagonist of cell death. Regulates Rho signaling and migration, and is required for normal wound healing. Plays a role in the oncogenic transformation of epithelial cells via repression of the TJ protein, occludin (OCLN) by inducing the up-regulation of a transcriptional repressor SNAI2/SLUG, which induces down-regulation of OCLN. Restricts caspase activation in response to selected stimuli, notably Fas stimulation, pathogen-mediated macrophage apoptosis, and erythroid differentiation. Serine/threonine-protein kinase that acts as a regulatory link between the membrane-associated Ras GTPases and the MAPK/ERK cascade, and this critical regulatory link functions as a switch determining cell fate decisions including proliferation, differentiation, apoptosis, survival and oncogenic transformation.

Drugs by highest clinical status
Phase 2: MLN2480 (inhibitor)
Phase 1: LXH254 (inhibitor); ICo-007; LErafAON; SPN-803 (inhibitor); RG7304 (modulator)
Investigative: ISIS 10707; ISIS 9058; 5-(4-hydroxy-2,6-dimethylstyryl)nicotinic acid (inhibitor); ISIS 7853; ISIS 7855; ISIS 7851; ISIS 15770; ISIS 11061; ISIS 7848; ISIS 6717; ISIS 6720; ISIS 6729; ISIS 7849; L-790070 (inhibitor); ISIS 7847; 6-[(E)-2-(4-Fluoro-phenyl)-vinyl]-9H-purine (inhibitor); PLX-ORI3 (inhibitor); 6-Benzylsulfanyl-9H-purine (inhibitor); GW-5074 (inhibitor); ZM-336372 (inhibitor); DEBROMOHYMENIALDISINE (inhibitor)
